biological process involved in interaction with host
Aspergillus nidulans FGSC A4, Gene Ontology annotations

An interaction between two organisms living together in more or less intimate association. The term host is used for the larger (macro) of the two members of a symbiosis; the various forms of symbiosis include parasitism, commensalism and mutualism.

Identifier: GO:0051701
Synonyms: interaction with host
Parent terms: is a biological process involved in symbiotic interaction
Child terms with annotated genes: symbiont-mediated killing of host cell (1)
Aspect: biological process
Evidence codes: IEA electronic annotation; IMP mutant phenotype

Genes annotated directly (2):
- ANIA_05003 (uncharacterized protein): involved in, IEA
- laeA (protein laeA): acts upstream of or within, IMP PMID:17686752

Further genes annotated to more specific terms (1):
- ANIA_01553 (aegerolysin family protein)
